ncstn
Homo sapiens, Harmonizome dataset GeneRIF Biological Term Annotations

nicastrin. This gene encodes a type I transmembrane glycoprotein that is an integral component of the multimeric gamma-secretase complex. The encoded protein cleaves integral membrane proteins, including Notch receptors and beta-amyloid precursor protein, and may be a stabilizing cofactor required for gamma-secretase complex assembly. The cleavage of beta-amyloid precursor protein yields amyloid beta peptide, the main component of the neuritic plaque and the hallmark lesion in the brains of patients with Alzheimer's disease; however, the nature of the encoded protein's role in Alzheimer's disease is not known for certain. Mutations in this gene are associated with familial acne inversa. A pseudogene of this gene is present on chromosome 21. Alternatively spliced transcript variants of this gene have been described, but the full-length nature of some of these variants has not been determined. [provided by RefSeq, Feb 2014] (NCBI Entrez Gene Database, 23385)

Set type: biological term
Association: gene-biological term associations from literature-supported statements describing functions of genes
Measurement: association by literature curation

Genes (5):
- PSEN1 (presenilin 1)
- PSENEN (presenilin enhancer, gamma-secretase subunit)
- NCSTN (nicastrin)
- APH1B (aph-1B gamma-secretase subunit)
- PSEN2 (presenilin 2)
